Organism: Candida albicans SC5314
Source: Gene Ontology annotations
Aspect: cellular component
Evidence codes: IBA biological aspect of ancestor; IEA electronic annotation

Genes annotated directly (4):
- LAT1 (dihydrolipoyllysine-residue acetyltransferase): part of, IEA; IBA
- PDA1: part of, IBA
- PDB1: part of, IBA
- PDX1 (Pdx1p): part of, IEA; IBA

GO term: pyruvate dehydrogenase complex
A multi-enzyme complex that catalyzes the oxidative decarboxylation of pyruvate to form acetyl-CoA. The complex comprises multiple copies of three enzymes referred to as E1, E2 and E3: pyruvate dehydrogenase (E1, which may be a homodimer or a heterotetramer of two alpha and two beta subunits, depending on species), dihydrolipoamide S-acetyltransferase (E2), and dihydrolipoamide dehydrogenase (E3). Additional proteins may also be present.
Identifier: GO:0045254
Synonyms: pyruvate dehydrogenase complex (lipoamide)
Parent terms: is a alpha-ketoacid dehydrogenase complex; is a acetyltransferase complex
